postsynaptic modulation of chemical synaptic transmission
Macaca mulatta, Gene Ontology annotations

Any process, acting in the postsynapse that results in modulation of chemical synaptic transmission.

Identifier: GO:0099170
Parent terms: is a modulation of chemical synaptic transmission
Child terms with annotated genes: regulation of protein catabolic process at postsynapse, modulating synaptic transmission (1); regulation of translation at postsynapse, modulating synaptic transmission (1)
Aspect: biological process
Evidence codes: IEA electronic annotation

Genes annotated directly: involved in, IEA (20):
WNT5A GRM3 TRIO BRAF ATG5 SNX14 CLMP IGF1 SLC1A1 SORCS3 RASGRF2 PLCB1 PRKACA NEFH PPP3R1 NEFL INA GNAO1 CHRM1 NDST1

Further genes annotated to more specific terms (2):
FBXO2, EIF4E
